# abnormal male reproductive system morphology

Organism: Mus musculus
Source: Mouse Genome Informatics, Mammalian Phenotype annotations of single-gene genotypes
Further genes annotated only to more specific terms: 1369

any structural anomaly of the organs associated with producing offspring in the sex that produces spermatozoa

Genes whose perturbation gives this phenotype (44):
- Serpina5 (serine (or cysteine) peptidase inhibitor, clade A, member 5): Serpina5<tm1Gei>/Serpina5<tm1Gei> PMID:11120760
- Foxp3 (forkhead box P3): Foxp3<sf>/Y PMID:16590412; Foxp3<sf>/Y PMID:2053595; Foxp3<sf>/Y PMID:2320565
- Insl3 (insulin-like 3): Insl3<tm1Par>/Insl3<tm1Par> PMID:10391220
- Vdr (vitamin D (1,25-dihydroxyvitamin D3) receptor): Vdr<tm1Ska>/Vdr<tm1Ska> PMID:10746634
- Smad1 (SMAD family member 1): Smad1<tm2Sor>/Smad1<tm2Sor> PMID:15198985
- Prokr2 (prokineticin receptor 2): Prokr2<tm1Api>/Prokr2<tm1Api> PMID:16537498
- Parl (presenilin associated, rhomboid-like): Parl<tm1.1Bdes>/Parl<tm1.1Bdes> PMID:16839884
- Fhl5 (four and a half LIM domains 5): Fhl5<tm1Saco>/Fhl5<tm1Saco> PMID:15247423
- Arid5b (AT-rich interaction domain 5B): Arid5b<tm1Pjh>/Arid5b<tm1Pjh> PMID:11483573
- Gnrhr (gonadotropin releasing hormone receptor): Gnrhr<hh>/Gnrhr<hh> PMID:15625238; Gnrhr<tm1.1Bhr>/Gnrhr<tm1.1Bhr> PMID:22918878; Gnrhr<hh>/Gnrhr<hh> PMID:22918878
- Pth2 (parathyroid hormone 2): Pth2<tm1Vlcg>/Pth2<tm1Vlcg> PMID:18483145
- Sycp2 (synaptonemal complex protein 2): Sycp2<tm1Jw>/Sycp2<tm1Jw> PMID:16717126
- Rxfp1 (relaxin/insulin-like family peptide receptor 1): Rxfp1<tm1Jgo>/Rxfp1<tm1Jgo> PMID:14701741
- Bmp4 (bone morphogenetic protein 4): Bmp4<tm1Blh>/Bmp4<+> PMID:9268572
- Atm (ataxia telangiectasia mutated): Atm<tm1Awb>/Atm<tm1Awb> PMID:8689683
- Safb (scaffold attachment factor B): Safb<tm1So>/Safb<tm1So> PMID:15798188
- Rad51c (RAD51 paralog C): Rad51c<tm1Sks>/Rad51c<tm1.1Sks> PMID:17312021
- Camk4 (calcium/calmodulin-dependent protein kinase IV): Camk4<tm1Arm>/Camk4<tm1Arm> PMID:10932193
- Cdk4 (cyclin dependent kinase 4): Cdk4<tm1Kiyo>/Cdk4<tm1Kiyo> PMID:10490638; Cdk4<tm1Bbd>/Cdk4<tm1Bbd> PMID:10319860
- Ncoa1 (nuclear receptor coactivator 1): Ncoa1<tm1Bwo>/Ncoa1<tm1Bwo> PMID:9506940
- Cdkn1c (cyclin dependent kinase inhibitor 1C): Cdkn1c<tm1Kat>/Cdkn1c<tm1Kat> PMID:10731669
- Rln1 (relaxin 1): Rln1<tm1Wint>/Rln1<tm1Wint> PMID:12861045
- Lhb (luteinizing hormone beta): Lhb<tm1Kmr>/Lhb<tm1Kmr> PMID:15569941
- Lhx1 (LIM homeobox protein 1): Lhx1<tm1Bhr>/Lhx1<tm1Tmj> PMID:15930111
- Phf13 (PHD finger protein 13): Phf13<Gt(XA022)Byg>/Phf13<Gt(XA022)Byg> PMID:21852425
- Gnrh1 (gonadotropin releasing hormone 1): Gnrh1<hpg>/Gnrh1<hpg> PMID:198666
- Slc22a5 (solute carrier family 22 (organic cation transporter), member 5): Slc22a5<jvs>/Slc22a5<jvs> PMID:10100867
- Sycp1 (synaptonemal complex protein 1): Sycp1<tm1Aps>/Sycp1<tm1Aps> PMID:15937223
- Fkbp4 (FK506 binding protein 4): Fkbp4<tm1Shou>/Fkbp4<tm1Shou> PMID:17142810
- Nog (noggin): Nog<tm1Amc>/Nog<tm1Amc> PMID:18028901
- Ar (androgen receptor): Ar<Tfm>/Y PMID:5452809; Ar<tm1.1Verh>/Y PMID:14745012; Ar<tm1.1Jdz>/Y PMID:16326839
- Cyp19a1 (cytochrome P450, family 19, subfamily a, polypeptide 1): Cyp19a1<tm1Esi>/Cyp19a1<tm1Esi> PMID:9618522
- Hsd17b4 (hydroxysteroid (17-beta) dehydrogenase 4): Hsd17b4<tm1Baes>/Hsd17b4<tm1Baes> PMID:16484321
- Kit (Kit proto-oncogene receptor tyrosine kinase): Kit<tm1Alf>/Kit<+> PMID:12406368
- Sox8 (SRY (sex determining region Y)-box 8): Sox8<tm1Mkob>/Sox8<tm1Mkob> PMID:18342849
- Kiss1 (KiSS-1 metastasis-suppressor): Kiss1<tm1Coll>/Kiss1<tm1Coll> PMID:17563351; Kiss1<tm1Rla>/Kiss1<tm1Rla> PMID:17595229
- Lhcgr (luteinizing hormone/choriogonadotropin receptor): Lhcgr<tm1Hht>/Lhcgr<tm1Hht> PMID:11145748
- Lhx9 (LIM homeobox protein 9): Lhx9<tm1Lmgd>/Lhx9<tm1Lmgd> PMID:10706291
- Dmtf1 (cyclin D binding myb like transcription factor 1): Dmtf1<tm1Cjs>/Dmtf1<tm1Cjs> PMID:10898794
- Cdk2 (cyclin dependent kinase 2): Cdk2<tm1Sgo>/Cdk2<tm1Sgo> PMID:12923533
- Fgf10 (fibroblast growth factor 10): Fgf10<tm1Wss>/Fgf10<tm1Wss> PMID:12941620
- Lvs (lacking vigorous sperm): Dms/Dms<+> PMID:11870080
- Spo11 (SPO11 initiator of meiotic double stranded breaks): Spo11<tm1Rdco>/Spo11<tm1Rdco> PMID:11106738
- Kiss1r (KISS1 receptor): Kiss1r<tm1Gstn>/Kiss1r<tm1Gstn> PMID:14652023; Kiss1r<tm1Rla>/Kiss1r<tm1Rla> PMID:17595229; Kiss1r<tm1.1Lex>/Kiss1r<tm1.1Lex> PMID:22067321

Identifier: MP:0001145
Parent terms: is a abnormal reproductive system morphology
Child terms with annotated genes: abnormal male inguinal canal morphology (1); abnormal male genitalia morphology (1413)
